Organism: Homo sapiens
Source: Rat Genome Database disease ontology annotations
Evidence codes: EXP inferred from experiment; HEP high-throughput expression pattern; IAGP association of genotype and phenotype; IDA direct assay; IEA electronic annotation; IEP expression pattern; IMP mutant phenotype; ISO sequence orthology

Genes annotated directly (62):
- ADAM17 (ADAM metallopeptidase domain 17): IAGP from ClinVar; IAGP from ClinVar PMID:25741868
- AGER (advanced glycosylation end-product specific receptor): severity, ISO PMID:22698798
- BTNL2 (butyrophilin like 2): susceptibility, IAGP PMID:20176143
- CBS (cystathionine beta-synthase): ISO PMID:31992699 | severity, ISO PMID:31992699
- CCL1 (C-C motif chemokine ligand 1): susceptibility, IAGP PMID:19057661
- CCL4 (C-C motif chemokine ligand 4): severity, HEP PMID:31276515
- CD209 (CD209 molecule): IAGP from ClinVar; IAGP from ClinVar PMID:25741868; IEP PMID:21454357; 1 more | susceptibility, IAGP from OMIM
- CD274 (CD274 molecule): IEP PMID:21509782
- CD86 (CD86 molecule): ISO PMID:18292558
- CD8A (CD8 subunit alpha): HEP PMID:27553407 | susceptibility, HEP PMID:26725873
- CEBPB (CCAAT enhancer binding protein beta): ISO PMID:28558034
- CHIT1 (chitinase 1): IAGP PMID:17693102
- CIITA (class II major histocompatibility complex transactivator): susceptibility, ISO PMID:12828554
- CISH (cytokine inducible SH2 containing protein): susceptibility, IAGP from OMIM
- CORO1A (coronin 1A): EXP from CTD PMID:16040207
- CXCL8 (C-X-C motif chemokine ligand 8): IEP PMID:26300588 | susceptibility, IAGP PMID:32393145
- CXCL9 (C-X-C motif chemokine ligand 9): IEP PMID:19281538
- CYP2B6 (cytochrome P450 family 2 subfamily B member 6): treatment, IAGP PMID:28389387; IAGP PMID:30239753
- CYP2C19 (cytochrome P450 family 2 subfamily C member 19): treatment, IAGP PMID:27393733
- EREG (epiregulin): susceptibility, IAGP PMID:22170233
- GC (GC vitamin D binding protein): IEP PMID:2432615
- HAS1 (hyaluronan synthase 1): ISO PMID:19876387
- HLA-A (major histocompatibility complex, class I, A): susceptibility, IAGP PMID:19030725
- HLA-B (major histocompatibility complex, class I, B): susceptibility, IAGP PMID:19030725
- HLA-DQA1 (major histocompatibility complex, class II, DQ alpha 1): EXP from CTD PMID:26829749
- HLA-DQB1 (major histocompatibility complex, class II, DQ beta 1): susceptibility, IAGP PMID:19030725
- HLA-DRB1 (major histocompatibility complex, class II, DR beta 1): IAGP PMID:17153701; IAGP PMID:21251479 | susceptibility, IAGP PMID:19030725
- HP (haptoglobin): EXP from CTD PMID:16597321
- IFNG (interferon gamma): IAGP from ClinVar; IAGP from OMIM
- IFNGR1 (interferon gamma receptor 1): IAGP from OMIM; IAGP from ClinVar PMID:10192386
- IL12RB1 (interleukin 12 receptor subunit beta 1): severity, IAGP PMID:17284226
- IL15 (interleukin 15): ISO PMID:16367949
- IL1B (interleukin 1 beta): IAGP PMID:17284226
- IL22 (interleukin 22): IEP PMID:21767990
- IL27 (interleukin 27): IEP PMID:25511588 | exacerbates, HEP PMID:26282876
- IL33 (interleukin 33): IEP PMID:25755791
- IRAK3 (interleukin 1 receptor associated kinase 3): IEP PMID:19535630
- IRGM (immunity related GTPase M): IAGP from OMIM
- KIR3DL1 (killer cell immunoglobulin like receptor, three Ig domains and long cytoplasmic tail 1): susceptibility, IAGP PMID:23073291
- KIR3DS1 (killer cell immunoglobulin like receptor, three Ig domains and short cytoplasmic tail 1): susceptibility, IAGP PMID:22426166; IAGP PMID:26542219
- KLRK1 (killer cell lectin like receptor K1): ISO PMID:16619285 | treatment, IEP PMID:23922903
- NFE2L2 (NFE2 like bZIP transcription factor 2): treatment, IAGP PMID:31586142
- NRG1 (neuregulin 1): susceptibility, IAGP PMID:25919455
- PDCD1 (programmed cell death 1): treatment, IEP PMID:27865385
- PIK3CG (phosphatidylinositol-4,5-bisphosphate 3-kinase catalytic subunit gamma): ISO PMID:30514491
- RIPK3 (receptor interacting serine/threonine kinase 3): exacerbates, ISO PMID:29892302
- RORA (RAR related orphan receptor A): IEP PMID:26407584
- RORC (RAR related orphan receptor C): IEP PMID:26407584
- SLC11A1 (solute carrier family 11 member 1): EXP from CTD PMID:16597321; IAGP from ClinVar; IAGP PMID:19863441; 2 more | susceptibility, IAGP from OMIM
- SP110 (SP110 nuclear body protein): IAGP from OMIM; IAGP from ClinVar PMID:25741868
- SPP1 (secreted phosphoprotein 1): IDA PMID:15863395
- STAT1 (signal transducer and activator of transcription 1): IAGP PMID:17284226
- STING1 (stimulator of interferon response cGAMP interactor 1): ISO PMID:29791904
- TIRAP (TIR domain containing adaptor protein): EXP from CTD PMID:17322885; IAGP from OMIM; IAGP from ClinVar PMID:25741868
- TLR1 (toll like receptor 1): susceptibility, IAGP PMID:18091991
- TLR2 (toll like receptor 2): IAGP from ClinVar; IAGP from ClinVar PMID:25741868 | susceptibility, IAGP from OMIM
- TLR4 (toll like receptor 4): ISO PMID:12218133
- TLR6 (toll like receptor 6): susceptibility, IAGP PMID:18091991
- TNF (tumor necrosis factor): IEP PMID:20537163
- TNFRSF1B (TNF receptor superfamily member 1B): IAGP PMID:17284226; IAGP PMID:20007930
- TNFSF8 (TNF superfamily member 8): EXP from CTD PMID:30202016
- VDR (vitamin D receptor): susceptibility, IAGP PMID:18712587; IEP PMID:31255688

Shown not to apply (1):
- BTNL2 : no association, IAGP PMID:17347014

Further genes annotated to more specific terms (90):
ABCB1, ADA, ADA2, ADIPOQ, AKT1, ALOX5, ASAP1, ATF3, BATF2, C3, CCL19, CCL2, CCL22, CCL5, CCR2, CCR5, CD14, CD163, CD1D, CD36, CD40LG, CLEC4M, CRP, CXCL10, CXCL2,
CXCL5, CXCL6, CYP27B1, DDIT3, DUSP14, EGFR, FCGR1A, FOXP3, GBE1, GBP5, GPA33, GSTM1, GSTT1, GZMA, HAVCR2, HLA-DPB1, IDO1, IFNGR2, IL10, IL13, IL17A, IL17F, IL18, IL1A, IL1RN,
IL23A, IL23R, IL27RA, IL32, IL33R, IL4, IL4R, IL6, IL6R, IRAK1, IRF1, ITIH4, JUN, KIT, LCN2, LTA, MARCO, MBL2, MIF, MIR30A, MMP3, MMP7, MMP8, MMP9, NAT2,
NFKBIA, NOD2, NOS2, PDCD1LG2, PLAUR, PTGDR2, PTPN22, SFTPA1, TAP1, TAP2, TLR10, TLR8, TLR9, TNC, TREM1

Disease: tuberculosis
A primary bacterial infectious disease that is located in lungs, located in lymph nodes, located in pericardium, located in brain, located in pleura or located in gastrointestinal tract, has material basis in Mycobacterium tuberculosis, which is transmitted by droplets released into the air when an infected person coughs or sneezes.
Identifier: DOID:399
Synonyms: Bcg infection, tuberculoid, antibiotic-responsive; Koch's disease; Koch disease; Kochs Disease; mycobacterium tuberculosis; tuberculoses
Parent terms: is a primary bacterial infectious disease; is a Mycobacterium Infections; is a Disease Susceptibility
Child terms with annotated genes: extrapulmonary tuberculosis (20); infantile onset multisystem autoimmune disease 4 (1); ocular tuberculosis (1); pulmonary tuberculosis (111); multidrug-resistant tuberculosis (3); Bovine Tuberculosis (2); Latent Tuberculosis (6)
